Organism: Homo sapiens
Source: Human Protein Atlas

Genes (45):
- ADAD2 (adenosine deaminase domain containing 2): (region enhanced, 5.3 nTPM)
- ARC (activity regulated cytoskeleton associated protein): (group enriched, 70.5 nTPM)
- BCL11B (BCL11 transcription factor B): (group enriched, 43.7 nTPM)
- C1QTNF9B (C1q and TNF related 9B): (region enriched, 17.0 nTPM)
- CAMK2A (calcium/calmodulin dependent protein kinase II alpha): (group enriched, 1345.8 nTPM)
- CDRT15L2 (CMT1A duplicated region transcript 15 like 2): (group enriched, 3.4 nTPM)
- CHRM1 (cholinergic receptor muscarinic 1): (group enriched, 63.2 nTPM)
- CHRNA1 (cholinergic receptor nicotinic alpha 1 subunit): (group enriched, 11.1 nTPM)
- CLPSL1 (colipase like 1): (group enriched, 4.0 nTPM)
- CRACDL (CRACD like): (group enriched, 107.6 nTPM)
- DDN (dendrin): (group enriched, 307.9 nTPM)
- DUSP4 (dual specificity phosphatase 4): (region enhanced, 47.4 nTPM)
- EGR2 (early growth response 2): (group enriched, 11.4 nTPM)
- EGR4 (early growth response 4): (group enriched, 48.6 nTPM)
- EMX1 (empty spiracles homeobox 1): (group enriched, 21.1 nTPM)
- ENSG00000288681: (group enriched, 3.6 nTPM)
- FEZF2 (FEZ family zinc finger 2): (group enriched, 114.5 nTPM)
- FIBCD1 (fibrinogen C domain containing 1): (region enhanced, 60.3 nTPM)
- FNDC1 (fibronectin type III domain containing 1): (group enriched, 18.7 nTPM)
- HPCA (hippocalcin): (group enriched, 625.7 nTPM)
- ICAM5 (intercellular adhesion molecule 5): (group enriched, 142.6 nTPM)
- IGKV2D-24 (immunoglobulin kappa variable 2D-24 (non-functional)): (group enriched, 3.8 nTPM)
- IGKV2D-26 (immunoglobulin kappa variable 2D-26): (region enhanced, 1.1 nTPM)
- KCNH3 (potassium voltage-gated channel subfamily H member 3): (group enriched, 75.7 nTPM)
- LCN1 (lipocalin 1): (region enhanced, 1.4 nTPM)
- LHX2 (LIM homeobox 2): (group enriched, 86.1 nTPM)
- MAS1 (MAS1 proto-oncogene, G protein-coupled receptor): (region enhanced, 23.8 nTPM)
- MCOLN3 (mucolipin TRP cation channel 3): (group enriched, 7.4 nTPM)
- NEUROD6 (neuronal differentiation 6): (group enriched, 51.2 nTPM)
- NEUROG3 (neurogenin 3): (group enriched, 11.2 nTPM)
- NTF3 (neurotrophin 3): (group enriched, 2.2 nTPM)
- OR14I1 (olfactory receptor family 14 subfamily I member 1): (group enriched, 2.7 nTPM)
- P2RX2 (purinergic receptor P2X 2): (group enriched, 21.3 nTPM)
- RGS14 (regulator of G protein signaling 14): (group enriched, 120.1 nTPM)
- RTN4RL2 (reticulon 4 receptor like 2): (group enriched, 86.0 nTPM)
- RUFY4 (RUN and FYVE domain containing 4): (group enriched, 1.2 nTPM)
- SCGN (secretagogin, EF-hand calcium binding protein): (group enriched, 28.2 nTPM)
- SPATA31C1 (SPATA31 subfamily C member 1): (region enriched, 14.3 nTPM)
- SPATA31C2 (SPATA31 subfamily C member 2): (region enriched, 13.4 nTPM)
- SPATA31E1 (SPATA31 subfamily E member 1): (region enriched, 15.3 nTPM)
- STAP1 (signal transducing adaptor family member 1): (region enhanced, 1.2 nTPM)
- TAF11L10 (TATA-box binding protein associated factor 11 like 10): (group enriched, 1.4 nTPM)
- TAF11L5 (TATA-box binding protein associated factor 11 like 5): (group enriched, 1.4 nTPM)
- TG (thyroglobulin): (group enriched, 3.3 nTPM)
- TNNT2 (troponin T2, cardiac type): (group enriched, 11.0 nTPM)

Gene class: Elevated expression in hippocampal formation (brain region)
